GO term: sterol transfer activity
Species: Homo sapiens
Database: Gene Ontology annotations
Description: Removes a sterol from a membrane or a monolayer lipid particle, transports it through the aqueous phase while protected in a hydrophobic pocket, and brings it to an acceptor membrane or lipid particle.
Identifier: GO:0120015
Synonyms: sterol carrier activity
Parent terms: is a lipid transfer activity
Child terms with annotated genes: cholesterol transfer activity (26)
Aspect: molecular function
Evidence codes: IDA direct assay; IEA electronic annotation; TAS traceable author statement

Genes annotated directly (2):
- OSBPL9 (oxysterol binding protein like 9): enables, TAS
- OSBP (oxysterol binding protein): enables, IDA PMID:24209621; TAS

Genes annotated directly: enables, TAS; IEA (6):
- OSBPL2 (oxysterol binding protein like 2)
- ARV1 (ARV1 fatty acid homeostasis modulator)
- OSBPL7 (oxysterol binding protein like 7)
- OSBPL1A (oxysterol binding protein like 1A)
- OSBPL6 (oxysterol binding protein like 6)
- OSBPL3 (oxysterol binding protein like 3)

Further genes annotated to more specific terms (24):
ABCA1 ABCG1 ABCG5 ABCG8 APOA1 APOA2 APOA4 APOA5 APOB APOE CETP GRAMD1A GRAMD1B GRAMD1C MTTP NPC1 NPC2 PLTP SCP2 STAR STARD3 STARD4 STARD5 TSPO
